Organism: Drosophila melanogaster
Source: Gene Ontology annotations
Aspect: molecular function
Evidence codes: IEA electronic annotation

Genes annotated directly (1):
- CG9674 (uncharacterized protein): enables, IEA

GO term: glutamate synthase (ferredoxin) activity
Catalysis of the reaction: 2 L-glutamate + 2 oxidized ferredoxin = L-glutamine + 2-oxoglutarate + 2 reduced ferredoxin + 2 H+. This is a two-step reaction: (a) L-glutamate + NH4+ = L-glutamine + H2O, (b) L-glutamate + 2 oxidized ferredoxin + H2O = NH4+ + 2-oxoglutarate + 2 reduced ferredoxin + 2 H+.
Identifier: GO:0016041
Parent terms: is a glutamate synthase activity; is a oxidoreductase activity, acting on the CH-NH2 group of donors, iron-sulfur protein as acceptor
